# mitotic sister chromatid cohesion

Organism: Drosophila melanogaster
Source: Gene Ontology annotations
Aspect: biological process
Evidence codes: IBA biological aspect of ancestor; IEA electronic annotation; IMP mutant phenotype; ISS sequence or structural similarity

The cell cycle process in which the sister chromatids of a replicated chromosome are joined along the entire length of the chromosome, from their formation in S phase through metaphase during a mitotic cell cycle. This cohesion cycle is critical for high fidelity chromosome transmission.

Genes annotated directly (12):
- Mi-2 (Mi-2): involved in, IMP PMID:22912596
- vtd (verthandi): involved in, IMP PMID:18267092; IMP PMID:18713858
- san (separation anxiety): involved in, IMP PMID:14653991; IMP PMID:27996020; IBA
- Mau2 (Mau2 sister chromatid cohesion factor): involved in, IEA
- CG34001 (uncharacterized protein): involved in, IEA
- dmt (dalmatian): involved in, IMP PMID:21111234
- CG11788 (uncharacterized protein): involved in, IEA
- SMC3 (Structural maintenance of chromosomes 3): involved in, IBA
- SA1 (Stromalin 1): involved in, ISS
- eco (Establishment of cohesion): involved in, IMP PMID:14653991; IBA
- Nipped-B (Nipped-B): involved in, IMP PMID:15060134; IMP PMID:17909832; IMP PMID:20696838
- pds5 (precocious dissociation of sisters 5): involved in, IMP PMID:20696838; IEA; IBA

Further genes annotated to more specific terms (2):
- Rbf (Retinoblastoma-family protein)
- SMC1 (Structural maintenance of chromosomes 1)

Identifier: GO:0007064
Parent terms: is a sister chromatid cohesion
Child terms with annotated genes: establishment of mitotic sister chromatid cohesion (5); maintenance of mitotic sister chromatid cohesion (4)
